Organism: Homo sapiens
Source: Alliance of Genome Resources disease annotations
Evidence codes: IAGP association of genotype and phenotype

Associated genes (1):
- ATAD1 (ATPase family AAA domain containing 1): implicated, IAGP

Disease: hyperekplexia 4
A hyperekplexia that is characterized by extreme hypertonia, stiff and rigid appearance and that has material basis in homozygous mutation in the ATAD1 gene on chromosome 10q23.
Identifier: DOID:0080581
Synonyms: ATAD1-related condition; HKPX4
Parent terms: is a autosomal recessive disease; is a hyperekplexia
